microRNA set: positive regulation of T cell activation via T cell receptor contact with antigen bound to MHC molecule on antigen presenting cell (GO:2001190)
Species: Homo sapiens
Database: miEAA, GO Annotations indirect mature

microRNAs (25):
hsa-miR-4672, hsa-miR-6768-5p, hsa-let-7b-5p, hsa-miR-3937, hsa-miR-552-3p, hsa-miR-582-5p, hsa-miR-22-3p, hsa-miR-1260b, hsa-miR-101-3p, hsa-miR-605-3p, hsa-miR-6504-3p, hsa-miR-335-5p, hsa-miR-3152-3p, hsa-miR-155-5p, hsa-miR-4789-5p, hsa-miR-6126, hsa-miR-423-5p, hsa-miR-8080, hsa-miR-190a-3p, hsa-miR-5702, hsa-miR-769-3p, hsa-miR-6864-5p, hsa-miR-1265, hsa-miR-4493, hsa-miR-8070
